Transcription factor: ZBTB20 (zinc finger and BTB domain containing 20)
Species: Homo sapiens
Database: ChEA3 tissue library, osteoblast
Content: genes co-expressed with the factor in samples of this tissue

Co-expressed genes (300):
VPS13C DYNC2H1 TCP11L2 AP000769.1 KLHL24 SHOC1 HIPK3 AC000367.1 BICC1 STON2 KANSL1L KIAA0825 HLA-DPB2 SMG1P1 TULP4 ANKRD36C TBL1XR1 HSPD1P11 OMG CHCHD4P5 TTC34 RP11-277I20.2 KCNJ13 TNRC6B CTD-2008O4.1
DNAH7 SMG1P3 HSBP1P1 ICA1L H4C4 RP11-176H8.1 NFU1P2 TIGD1 TRAPPC2P2 RP11-453N18.1 ANKRD44 IL7 SLC25A47P1 ZNF442 MTRNR2L10 RAB37 PHB1P2 RP4-777G9.1 ZBED6 AC005086.3 ELOBP4 BMS1P22 HLA-Z RPS3AP42 AC004945.1
AP000857.2 H2AC21 RIMBP3C RP11-3K24.3 RP11-410C4.2 OR3D1P RPS26P5 AC083875.2 CCDC171 MARK2P8 TMEM14EP MAPK9 ZNF460 PLCG2 SNRPGP18 VNN3P RP11-5N19.3 GCSAML RP11-170N16.2 TAS2R30 RP11-81B10.2 RP11-21M7.2 AL358113.1 RP11-272L13.4 H1-5
CTB-159G17.4 EIF4E2P1 ZNF141 MTRNR2L1 ADGB H2AC4 AC093084.1 PRR13P1 CATSPERT ILF2P1 EVI2A RTL1 TAS2R9 LRBA RSU1P3 POU5F2 RP11-484L7.2 CTB-20D2.1 PRDM5 RP11-157K17.5 RNF169 FMO3 ZNF652 RPL36AP48 ZNF490
DSEL DST RP11-673D15.7 RPS16P5 HERC1 RP11-393I2.2 H4C5 TRPM7 MTRNR2L13 RP1-27C22.1 BLTP1 KCND2 UHRF2P1 RP1-102G20.4 H2BC3 GPR22 GDAP2 GPR137C ZNF808 SNX2P2 H4C6 DSE H1-4 DIP2C-AS1 RP11-144O23.22
KATNBL1P2 MTRNR2L8 H2BC13 ATM RP11-2J18.1 MTRNR2L12 RP11-532F6.2 RP1-34B20.21 AC016549.1 RP11-19G24.2 APOBEC4 TRIM17 BIRC6 KLHL11 RP11-201O14.1 ANKRD36 H4C2 NIP7P3 ZNF805 RP11-430H12.2 AC092881.1 SPATA31G1 LHFPL5 SLCO4C1 H4C16
MKRN5P ATL3 RP11-420B22.2 RP11-320P11.1 RP11-666A8.11 TNPO1P1 FNIP1 RP11-454F8.2 RP11-613M10.8 ANKAR FAM204CP OR7E2P RIMKLBP2 H2AC20 RP11-767L7.2 CEP162 H2BC10 ANAPC10P1 INSR B3GAT1 BAZ2B CREBRF PIAS2 APLF HECA
OR7E13P TRPS1 H2AC15 FBXW7 AC004076.9 RP11-317B17.4 RP11-124L9.1 IPO8P1 FRRS1 USH2A ERBIN ZNF557 FAM133CP AC007327.6 CSPG4P11 ANKRD30BL STXBP5 BRWD1 RPL21P23 GPR18 PPP1R17 H4C3 NBAS ZNF121 ARHGAP12
AP3B2 CPLANE1 EYA1 RP11-162A12.3 RP13-461N9.2 DUTP7 H2AC17 RP11-795J1.2 GGNBP1 RPL18P10 SLC1A6 RP11-768G7.1 H2BC4 RLIMP1 CCDC7 CCDC144CP LRIG2 CTC-527H23.1 PPEF2 DAOA H2AC12 RP11-307N16.6 ZNF717 RP11-43D4.2 MAGI2
DENND4C NXNL2 RP11-475D10.5 OR12D3 AC069063.2 RP11-180I4.1 RALGAPA1P1 AP004290.1 PTEN RP11-1J11.1 RP11-272L13.2 RP11-8L18.3 RP11-211A18.1 RP4-728D4.3 SUMO2P14 TRAJ5 ATP8A2P2 BLID VPS13D ANKRD36B DYRK1A PCDHGB8P FMO5 NEK10 RP5-916O11.3
PSAPL1 LONRF2P1 KRT18P12 GNG10P1 MRPL37P1 ACSM5 RP11-687F6.4 AC096921.2 AC074375.1 SLC30A7 ACAP2 H2AC14 DNAJC19P8 RP11-424M22.1 RP11-16E23.4 MTCYBP32 RP11-9J18.1 H2AC7 DELEC1 RPL17P17 PSMD10P1 RP3-453I5.2 PCNAP1 RPL3P6 RP1-37M3.8
DDX3P2 RP11-603K19.1 POMK UTRN PHF3 B3GALNT1P1 RP11-397P13.6 CEP295NL COX6CP14 RP11-182I10.2 HNRNPA1P68 PLLP RC3H1 ETF1P2 SPG11 RP11-384L8.2 EML2 NOTCH2NLA SHPRH BMS1P7 RP11-631M6.3 DNM1P47 OFD1P17 ZNF451 RP11-351O1.4
